microRNA set: GO0009374 biotin binding
Species: Mus musculus
Database: miEAA, miRWalk GO mature

microRNAs (2):
mmu-miR-7b-5p, mmu-miR-425-5p
